# MSaappp

Organism: Caenorhabditis elegans
Source: Alliance of Genome Resources curated wild-type expression

embryonic cell

Genes expressed here (4):
- elt-6 (Transcription factor elt-6): (Nematoda Life Stage, in situ reporter) PMID:11532911
- hlh-2 (Helix-loop-helix protein hlh-2): (Nematoda Life Stage, immunohistochemistry) PMID:9187144
- egl-18 (Putative transcription factor egl-18): (Nematoda Life Stage, in situ reporter) PMID:11532911
- pha-4 (Defective pharyngeal development protein 4): (Nematoda Life Stage, in situ reporter) PMID:18587405

Identifier: WBbt:0006714
Parent terms: is a embryonic cell
